spermatogenic failure 8
Caenorhabditis elegans, Alliance of Genome Resources disease annotations

A spermatogenic failure that is characterized by autosomal dominant inheritance of azoospermia or moderate to severe oligozoospermia that has material basis in heterozygous mutation in the NR5A1 gene on chromosome 9q33.

Identifier: DOID:0070169
Synonyms: SPGF8
Parent terms: is a autosomal dominant disease; is a spermatogenic failure
Evidence codes: IEA electronic annotation

Associated genes (1):
- nhr-25 (Nuclear hormone receptor family member nhr-25): implicated via orthology, IEA based on NR5A1 (Hsa)
